diphenyldiselenide
Homo sapiens, Harmonizome dataset CTD Gene-Chemical Interactions

Link: http://ctdbase.org/detail.go?type=chem&acc=C061132
Set type: chemical
Association: gene-chemical associations by manual literature curation
Measurement: association by literature curation

Genes (14):
- MAPK3 (mitogen-activated protein kinase 3)
- CAT (catalase)
- AFP (alpha fetoprotein)
- GFAP (glial fibrillary acidic protein)
- SLC1A3 (solute carrier family 1 member 3)
- SNAP25 (synaptosome associated protein 25)
- MAPK1 (mitogen-activated protein kinase 1)
- TXNRD1 (thioredoxin reductase 1)
- ALAD (aminolevulinate dehydratase)
- TAT (tyrosine aminotransferase)
- SLC17A7 (solute carrier family 17 member 7)
- BDNF (brain derived neurotrophic factor)
- SLC1A1 (solute carrier family 1 member 1)
- G6PC1 (glucose-6-phosphatase catalytic subunit 1)
